Organism: Homo sapiens
Source: Harmonizome dataset HMDB Metabolites of Enzymes
Set type: metabolite
Association: protein-metabolite associations by manual literature curation
Measurement: association by literature curation

Genes (34):
CPT2 LPL PNLIPRP2 PNLIP LIPC MOGAT2 PLB1 LIPA CEL LIPF APOA5 PNPLA3 DGAT2 APOB MTTP MOGAT1 PNPLA4 PNLIPRP1 CPT1B APOA1 APOA4 MGLL LIPG LIPE CETP
P4HB CD36 SLC27A1 DGAT1 CES1 APOE CPT1A APOC3 MOGAT3

Set: TG(16:1(9Z)/22:5(4Z,7Z,10Z,13Z,16Z)/18:4(6Z,9Z,12Z,15Z))
Link: http://www.hmdb.ca/metabolites/HMDB48913
